Gene set: MP:0010593 thick aortic valve cusps
Species: Mus musculus
Database: Enrichr library MGI Mammalian Phenotype 2017
Set type: genes associated with a phenotype

Genes (9):
Adam19, Egr2, Foxc1, Adam17, Efna1, Tgfb2, Sos1, Nkx2-5, Klf3
